# AGACUGA

Organism: Rattus norvegicus
Source: miEAA, miRBase Seed family mature

microRNAs (1):
rno-miR-873-3p
